Compound: PD187446
Species: Homo sapiens
Database: Probes & Drugs

Targets (11):
- HDAC6 (histone deacetylase 6): cellular pActivity 6.6
- HDAC10 (histone deacetylase 10): cellular pActivity 6.6
- HDAC9 (histone deacetylase 9): cellular pActivity 6.6
- HDAC7 (histone deacetylase 7): cellular pActivity 6.6
- HDAC3 (histone deacetylase 3): cellular pActivity 5.87
- HDAC5 (histone deacetylase 5): cellular pActivity 6.6
- HDAC11 (histone deacetylase 11): cellular pActivity 6.6
- HDAC1 (histone deacetylase 1): cellular pActivity 6.24
- HDAC2 (histone deacetylase 2): cellular pActivity 6.6
- HDAC8 (histone deacetylase 8): cellular pActivity 6.6
- HDAC4 (histone deacetylase 4): cellular pActivity 6.6
